Organism: Homo sapiens
Source: Rat Genome Database disease ontology annotations
Evidence codes: EXP inferred from experiment; IAGP association of genotype and phenotype; IDA direct assay

Genes annotated directly (19):
- ASXL1 (ASXL transcriptional regulator 1): IAGP from ClinVar PMID:16412590
- TNFAIP6 (TNF alpha induced protein 6): treatment, IDA PMID:20837529
- PEX1 (peroxisomal biogenesis factor 1): IAGP from ClinVar PMID:10447258
- FREM1 (FRAS1 related extracellular matrix 1): IAGP from ClinVar PMID:25741868
- CYP1B1 (cytochrome P450 family 1 subfamily B member 1): IAGP from ClinVar PMID:25741868
- GALNS (galactosamine (N-acetyl)-6-sulfatase): IAGP from ClinVar PMID:10814710; IAGP from ClinVar PMID:16287098
- PUS7 (pseudouridine synthase 7): IAGP from ClinVar PMID:25741868
- ILDR1 (immunoglobulin like domain containing receptor 1): IAGP from ClinVar PMID:24033266
- RAB5C (RAB5C, member RAS oncogene family): IAGP from ClinVar PMID:25741868
- ASAH1 (N-acylsphingosine amidohydrolase 1): IAGP from ClinVar PMID:25741868
- NFIX (nuclear factor I X): IAGP from ClinVar PMID:25741868
- ALDH18A1 (aldehyde dehydrogenase 18 family member A1): IAGP from ClinVar PMID:25741868
- SLC4A4 (solute carrier family 4 member 4): EXP from CTD PMID:18614622
- PTPN11 (protein tyrosine phosphatase non-receptor type 11): IAGP from ClinVar PMID:15520399
- TP63 (tumor protein p63): IAGP from ClinVar PMID:10535733
- MCOLN1 (mucolipin TRP cation channel 1): IAGP from ClinVar
- ARSB (arylsulfatase B): IAGP from ClinVar PMID:17458871
- GLB1 (galactosidase beta 1): EXP from CTD PMID:817853
- JAG1 (jagged canonical Notch ligand 1): EXP from CTD PMID:12022040

Further genes annotated to more specific terms (22):
ARHGAP35, B3GLCT, BCOR, BMP4, C12orf57, CAPRIN2, COL4A1, DAB1, EPHB2, FAT1, FAT4, HMGN2, KERA, LDLR, MMP14, NOTCH1, PAX6, PITRM1, PITX2, PRPF8, PYCR1, RARG

Disease: Corneal Opacity
Disorder occurring in the central or peripheral area of the cornea. The usual degree of transparency becomes relatively opaque.
Identifier: DOID:9008606
Synonyms: Corneal Opacities; Leukoma; Leukomas
Parent terms: is a corneal disease
Child terms with annotated genes: Peters anomaly (16); autosomal recessive cutis laxa type III (2); Winchester syndrome (1); Axenfeld-Rieger syndrome type 1 (2); arcus senilis (2); Microphthalmia and Mental Deficiency (2)
